Organism: Homo sapiens
Source: Harmonizome dataset HMDB Metabolites of Enzymes
Set type: metabolite
Association: protein-metabolite associations by manual literature curation
Measurement: association by literature curation

Genes (34):
APOA1 APOA4 APOA5 APOB APOC3 APOE CD36 CEL CES1 CETP CPT1A CPT1B CPT2 DGAT1 DGAT2 LIPA LIPC LIPE LIPF LIPG LPL MGLL MOGAT1 MOGAT2 MOGAT3
MTTP P4HB PLB1 PNLIP PNLIPRP1 PNLIPRP2 PNPLA3 PNPLA4 SLC27A1

Gene list: TG(24:0/18:3(9Z,12Z,15Z)/20:4(8Z,11Z,14Z,17Z))
Link: http://www.hmdb.ca/metabolites/HMDB47576
